# 16896004-Table2

Organism: Homo sapiens
Source: Harmonizome dataset GeneSigDB Published Gene Signatures
Set type: PubMedID
Association: gene-PubMedID associations by PubMedID of publication reporting gene signature
Measurement: association by data aggregation

Genes (26):
- AMFR (autocrine motility factor receptor)
- BBS4 (Bardet-Biedl syndrome 4)
- BECN1 (beclin 1)
- BTG3 (BTG anti-proliferation factor 3)
- CA12 (carbonic anhydrase 12)
- CEP43 (centrosomal protein 43)
- CTNND2 (catenin delta 2)
- E2F3 (E2F transcription factor 3)
- ERBB4 (erb-b2 receptor tyrosine kinase 4)
- FAM234B (family with sequence similarity 234 member B)
- GAMT (guanidinoacetate N-methyltransferase)
- GFRA1 (GDNF family receptor alpha 1)
- IGFBP4 (insulin like growth factor binding protein 4)
- KDM4B (lysine demethylase 4B)
- KIF3A (kinesin family member 3A)
- MAPT (microtubule associated protein tau)
- MDM2 (MDM2 proto-oncogene)
- MED13L (mediator complex subunit 13L)
- MELK (maternal embryonic leucine zipper kinase)
- METRN (meteorin, glial cell differentiation regulator)
- NKAIN1 (sodium/potassium transporting ATPase interacting 1)
- RAMP1 (receptor activity modifying protein 1)
- RRM2 (ribonucleotide reductase regulatory subunit M2)
- SCUBE2 (signal peptide, CUB domain and EGF like domain containing 2)
- THNSL2 (threonine synthase like 2)
- ZNF552 (zinc finger protein 552)

Study: PMID:16896004
Link: http://genesigdb.org/genesigdb/signaturedetail.jsp?signatureId=16896004-Table2
